Gene set: PMC9513395-fonc-12-925537.nxml--STAT3 STAT3
Species: Homo sapiens
Database: Enrichr library Rummagene transcription factors
Study: PMC9513395
Set type: gene sets mined from supplementary tables of open-access papers
Resource: https://rummagene.com/

Genes (20):
- SPTY2D1 (SPT2 chromatin protein domain containing 1)
- STX17 (syntaxin 17)
- ASXL2 (ASXL transcriptional regulator 2)
- SP3 (Sp3 transcription factor)
- THRAP3 (thyroid hormone receptor associated protein 3)
- KPNA6 (karyopherin subunit alpha 6)
- MFAP3 (microfibril associated protein 3)
- SEC24B (SEC24 homolog B, COPII component)
- EFCAB14 (EF-hand calcium binding domain 14)
- SLAIN2 (SLAIN family member 2)
- TRIP12 (thyroid hormone receptor interactor 12)
- MAP3K2 (mitogen-activated protein kinase kinase kinase 2)
- ADAR (adenosine deaminase RNA specific)
- GOSR1 (golgi SNAP receptor complex member 1)
- ACBD3 (acyl-CoA binding domain containing 3)
- SEC23IP (SEC23 interacting protein)
- FBXW2 (F-box and WD repeat domain containing 2)
- STAM2 (signal transducing adaptor molecule 2)
- SUSD6 (sushi domain containing 6)
- RBM12 (RNA binding motif protein 12)
